Gene set: PMC10171113-crc-22-0520-s02.xlsx-DE Genes UP In sarcoma-Supplementary Table 2 List Of Differentially Expressed Genes Paired Analysis Of 5 Selected Tumors
Species: Homo sapiens
Database: Enrichr library Rummagene signatures
Study: PMC10171113
Set type: gene sets mined from supplementary tables of open-access papers
Resource: https://rummagene.com/

Labelled up (68):
A4GNT, ACKR4, AKAP4, ALPK2, ALX4, AOC3, ARHGAP24, ATP1A2, BMP2, CCDC88A, CD300E, CD36, CDC7, CDKL5, CLCA4, COL15A1, COL27A1, COL5A3, DGKI, EBF2, EN1, EPHA3, FAT4, FBXO30, GNB3,
HOXC10, HOXC11, HOXD13, HS3ST3B1, HS6ST2, INSYN2A, ITGA10, LGI2, LIN7A, LOXL2, LZTS1, MAMDC2, MCAM, MYF5, MYO9A, NIBAN1, NID2, P2RY1, PDE4B, PHLDB2, PITX2, POSTN, PPP1R3C, PTPRD, QKI,
RANBP2, RBFOX2, RBM44, RNF217, SACS, SAMD4A, SCML2, SEPTIN11, SH3PXD2A, SHISA3, SPOCD1, SYNE3, TBX15, TIMP3, TMEM132D, TPM1, TRPC6, VASH2
